L-glutamine biosynthetic process
Caenorhabditis elegans, Gene Ontology annotations

The chemical reactions and pathways resulting in the formation of L-glutamine.

Identifier: GO:1901704
Synonyms: L-glutamine anabolism; L-glutamine biosynthesis; L-glutamine formation; L-glutamine synthesis
Parent terms: is a L-glutamine metabolic process; is a glutamate family amino acid biosynthetic process
Aspect: biological process
Evidence codes: IBA biological aspect of ancestor; IEA electronic annotation

Genes annotated directly: involved in, IEA; IBA (5):
- gln-6 (glutamine synthetase)
- gln-2 (putative glutamine synthetase)
- gln-1 (glutamine synthetase)
- gln-3 (Glutamine synthetase;glutamine synthetase)
- gln-5 (glutamine synthetase)
